Organism: Xenopus laevis
Source: Gene Ontology annotations
Aspect: biological process
Evidence codes: IEA electronic annotation; ISA sequence alignment

Genes annotated directly (4):
- cald1.L (caldesmon 1 L homeolog): acts upstream of or within, IEA
- lsp1.L (lymphocyte specific protein 1 L homeolog): acts upstream of or within, IEA
- fkbp1a.L (FKBP prolyl isomerase 1A L homeolog): acts upstream of or within, ISA PMID:11341768
- cald1.S (caldesmon 1 S homeolog): acts upstream of or within, IEA

Further genes annotated to more specific terms (14):
rock2.S, sulf1.S, htr7.L, bdkrb2.L, sulf2.L, htr2b.L, bdkrb2.S, htr7l.S, htr7l.L, sulf1.L, rock2.L, gdnf.L, htr1d.S, sulf2.S

GO term: muscle contraction
A process in which force is generated within muscle tissue, resulting in a change in muscle geometry. Force generation involves a chemo-mechanical energy conversion step that is carried out by the actin/myosin complex activity, which generates force through ATP hydrolysis.
Identifier: GO:0006936
Parent terms: is a muscle system process
Child terms with annotated genes: smooth muscle contraction (14)
